autosomal dominant intellectual developmental disorder 51
Rattus norvegicus, Rat Genome Database disease ontology annotations

An autosomal dominant intellectual developmental disorder that has material basis in heterozygous mutation in the KMT5B gene on chromosome 11q13.

Identifier: DOID:0080232
Synonyms: autosomal dominant mental retardation 51; INTELLECTUAL DISABILITY, AUTOSOMAL DOMINANT 51; KMT5B-RELATED CONDITION; KMT5B-RELATED DISORDERS; MRD51
Parent terms: is a autosomal dominant intellectual developmental disorder
Evidence codes: ISO sequence orthology

Genes annotated directly (1):
- Kmt5b (lysine methyltransferase 5B): ISO from OMIM; ISO from ClinVar PMID:25741868
